Organism: Homo sapiens
Source: ChEA3, GTEx co-expression library
Content: the 300 genes whose expression follows the factor's most closely across GTEx samples

Co-expressed genes (300):
ARHGAP5, DLG1, RLIG1, RAB22A, RAC1, TWF1, SOX21-AS1, CTTNBP2, LRP11, GJB6, HACD2, DTD2, RAB5A, RAB14, PPP2CB, RAB18, RALA, RAB10, RAB2A, RAB6A, FAM120C, ARLN, GRAMD1A, PKN1, ABTB3,
SASH1, PALS1, SOX2, BMP7, DSG3, A2ML1, GBP6, MCUR1, ZNF185, ALDH7A1, RAET1E, LAMTOR3, ENDOU, EPN2, DSG1-AS1, CMPK1, MAL2, GPSM2, CSTA, DYNLL1, FAM135A, UIMC1, CPNE3, GPD2, ZFR,
NMU, GAA, RNF31, ALDH9A1, POGK, PPL, KCTD1, KRT4, RNF11, SERPINB13, MUC21, TUBGCP2, DOCK1, ADH7, CLCA2, CAMSAP2, UBE2K, GPANK1, GLUD1, RAET1L, RARA, WNK1, FRS2, EVPLL, PSMD10,
STON2, KRT13, XIAP, S100A16, USP46, VSIG10L, FBXW11, CLCN3, RAP2A, GAB3, DBI, YWHAZ, FABP5, GJB2, SPRR3, FGD5-AS1, CRTC2, ELL, PAX9, ZNF260, MTMR14, PPP1R35, TMPRSS11A, CBR1, MBOAT2,
THOC5, RHBDL2, SOX21, S100A14, UGT1A7, DSC2, WWOX, UBL3, SEPTIN7, SRP9, SMIM15, SPINK5, NARF, MBLAC2, RGS12, MAB21L4, ANXA1, ARHGAP32, SOX15, ARHGEF12, HSF1, GRHL3, VPS4B, KLK13, SLC18B1,
MAL, AMDHD2, TMPRSS11BNL, TCIRG1, PTPRZ1, CDS1, SH3BGRL2, TPRXL, CORO7, TMPRSS11E, PXN, GIPC1, ZBTB17, PIR, BARX2, TGM1, ZFYVE21, TRIM16, CDK2AP1, FAM199X, ARL8B, PTPN11, NORAD, MAP3K3, POLL,
CSTB, ENOPH1, VMA21, ZNF664, MYO6, CRYBG2, SLK, PPP2R2C, EMP1, ENSA, TMUB2, ANKIB1, RAB11A, OTOP3, MED25, TMPRSS11B, CYSRT1, LNX1, SERPINB3, SPRR1A, LIN7C, RELCH, AP1AR, MALL, LINC00958,
WASF3, PNKP, SRD5A1, DNTTIP1, TMPRSS11F, SREK1IP1, MPZL2, ARHGEF4, CCDC9, DYNLT3, SNX24, EYA2, TMEM14A, SCEL, MRTFA, RNF166, NFE2L2, METTL23, MTSS2, IL1RN, SART1, MAPKAPK2, TTC22, STOX1, GPR78,
DHX16, NUCKS1, MIIP, FAM78A, SPAG16, FAABTP, PHF14, EPGN, CBR3, PHF12, SKA2, RHCG, CWF19L1, MRFAP1L1, BRI3, ADGRE5, SOWAHC, RIN3, ARAF, CRNN, NSUN5, SCYL1, SACK1A, PRSS27, SGF29,
LRCH4, NDOR1, NOSIP, NCKAP1, SCAMP1, MUS81, RASSF1, CMTM7, CRABP2, GMFB, TMPRSS11D, ABI1, WDTC1, CNFN, ARHGEF26-AS1, PITX1, PHC2, TTC9, PLRG1, OPHN1, TXN, WIPF2, CHMP5, DYNC1LI2, PSAT1,
ARID3B, TMEM40, RABL3, CLK3, MAST4, LINC02178, ZBTB48, WASL, MAD2L2, SNX16, SIPA1, FAM53C, EPHA1, PCNX1, CAPN14, RNF170, PRDX1, NTRK2, RASAL1, POU3F2, GABRG1, NPAS3, OGFRL1, OBI1-AS1, CTNNBL1,
VASP, ACTR6, TP53BP2, ZNF433-AS1, ZNF707, SC5D, TJP1, MED15, RFTN2, TGM3, MKRN3, GPS2, LMBR1L, SPRED1, PDIK1L, GRHL1, ZYX, ARHGAP4, TEPSIN, ZBTB7C, EPHA2, GNAI1, CDK11A, UBE2E1, ECM1

Transcription factor: ZHX1 (zinc fingers and homeoboxes 1)
